Relations of Homo sapiens SERGEF in curated interaction databases, through Pathway Commons

SERGEF interacts with BFAR (BioGRID) [PMID 33961781]; BLOC1S5 (BioGRID) [PMID 33961781]; DPH3 (IntAct/BioGRID/HPRD) [PMID 14980502, 28514442, 32296183, 33961781]; EXOC2 (IntAct/BioGRID/HPRD) [PMID 12459492, 14980502]; FERMT2 (BioGRID) [PMID 35831314]; FOXH1 (IntAct/BioGRID) [PMID 32296183]; HGS (IntAct/BioGRID) [PMID 32296183]; HNRNPH1 (BioGRID) [PMID 26760575]; KDM1A (IntAct/BioGRID) [PMID 23455924]; LCOR (IntAct) [PMID 35914814]; NFATC3 (BioGRID) [PMID 35831314]; NUDCD2 (IntAct) [PMID 25036637]; PITX1 (IntAct/BioGRID) [PMID 32296183]; PLXNB2 (BioGRID) [PMID 33961781]; PRMT6 (IntAct/BioGRID) [PMID 23455924]; SPAG8 (IntAct/BioGRID) [PMID 32296183].